Organism: Homo sapiens
Source: miEAA, miRWalk Diseases mature

microRNAs (2):
hsa-miR-129-2-3p, hsa-miR-129-5p

microRNA set: Microsatellite Instability
